visceral heterotaxy 7
Mus musculus, Alliance of Genome Resources disease annotations

A visceral heterotaxy that is characterized by complex congenital heart malformations and/or situs inversus and caused by defects in the normal left-right asymmetric positioning of internal organs and that has material basis in homozygous or compound heterozygous mutation in the MMP21 gene on chromosome 10q26.

Identifier: DOID:0051021
Synonyms: HTX7; Visceral Heterotaxy 7, Autosomal
Parent terms: is a autosomal recessive disease; is a Visceroatrial Heterotaxy, Autosomal Recessive
Evidence codes: IEA electronic annotation

Associated genes (1):
- Mmp21 (matrix metallopeptidase 21): implicated via orthology, IEA based on MMP21 (Hsa)
